# epithelial fluid transport

Organism: Mus musculus
Source: Gene Ontology annotations
Aspect: biological process
Evidence codes: IDA direct assay; IEA electronic annotation; IMP mutant phenotype; ISO sequence orthology

The directed movement of fluid across epithelia.

Genes annotated directly (8):
- Ahcyl1 (S-adenosylhomocysteine hydrolase-like 1): involved in, IDA PMID:23542070
- Itpr1 (inositol 1,4,5-trisphosphate receptor 1): involved in, IDA PMID:23542070
- Edn1 (endothelin 1): involved in, ISO; IEA
- Csf2 (colony stimulating factor 2 (granulocyte-macrophage)): involved in, ISO
- Scnn1b (sodium channel, nonvoltage-gated 1 beta): acts upstream of or within, IMP (part of lung alveolus development) PMID:17430990; IMP (part of regulation of body fluid levels; part of multicellular organismal-level water homeostasis) PMID:17430990; IMP (part of lung alveolus development) PMID:18024719
- Cldn18 (claudin 18): involved in, IMP PMID:24588076
- Ednrb (endothelin receptor type B): involved in, ISO; IEA
- Slc26a6 (solute carrier family 26, member 6): involved in, IMP PMID:18496516

Further genes annotated to more specific terms (5):
Cftr, Slc5a1, Aqp8, Aqp1, Pkp1

Identifier: GO:0042045
Parent terms: is a fluid transport; is a transepithelial transport
Child terms with annotated genes: transepithelial water transport (5)
